# spectrin binding

Organism: Danio rerio
Source: Gene Ontology annotations
Aspect: molecular function
Evidence codes: IEA electronic annotation

Binding to spectrin, a protein that is the major constituent of the erythrocyte cytoskeletal network. It associates with band 4.1 (see band protein) and actin to form the cytoskeletal superstructure of the erythrocyte plasma membrane. It is composed of nonhomologous chains, alpha and beta, which aggregate side-to-side in an antiparallel fashion to form dimers, tetramers, and higher polymers.

Genes annotated directly: enables, IEA (5):
camsap1a, camsap1b, camsap2a, camsap2b, camsap3

Identifier: GO:0030507
Parent terms: is a cytoskeletal protein binding; is a protein-containing complex binding
